# Cardiotoxicity

Organism: Homo sapiens
Source: miEAA, TAM Function precursor

microRNAs (17):
hsa-mir-1303, hsa-mir-130a, hsa-mir-146a, hsa-mir-15b, hsa-mir-182, hsa-mir-187, hsa-mir-199a-1, hsa-mir-199a-2, hsa-mir-199b, hsa-mir-214, hsa-mir-34a, hsa-mir-34b, hsa-mir-34c, hsa-mir-424, hsa-mir-4423, hsa-mir-486-1, hsa-mir-486-2
